Gene list: CD247
Species: Homo sapiens
Database: Harmonizome dataset Pathway Commons Protein-Protein Interactions
Description: CD247 molecule. The protein encoded by this gene is T-cell receptor zeta, which together with T-cell receptor alpha/beta and gamma/delta heterodimers, and with CD3-gamma, -delta and -epsilon, forms the T-cell receptor-CD3 complex. The zeta chain plays an important role in coupling antigen recognition to several intracellular signal-transduction pathways. Low expression of the antigen results in impaired immune response. Two alternatively spliced transcript variants encoding distinct isoforms have been found for this gene. [provided by RefSeq, Jul 2008] (NCBI Entrez Gene Database, 919)
Link: http://www.ncbi.nlm.nih.gov/gene/919
Set type: interacting protein
Association: protein-protein associations from low-throughput or high-throughput protein-protein interaction data
Measurement: association by data aggregation

Genes (237):
PIK3CB, FGF18, MYO18A, ZAP70, TRAT1, AKT2, SRC, BAIAP2, GNB2, GNG7, PDGFB, STAT5B, ITK, CALM1, PRKCB, NCR1, NCKAP1, DBNL, EREG, GRAP2, GNAI2, NCR3, GNGT2, HBEGF, HLA-DPA1,
PDPK1, RAC1, HLA-E, KLRC2, TREM2, CPSF6, LAT2, VAV3, FGF20, PRKCA, JAK3, CD3E, DOCK2, BTK, SLA2, PDGFRA, PIP5K1B, FKBP1A, CSNK1A1, HCK, MAPK1, GNG10, CD86, GNG13, CBL,
SOS1, JUN, NRG3, PDCD1LG2, LYN, PIP5K1A, HLA-DRB3, CSK, FGF5, FGF19, SH2B3, IL2RG, HLA-DQA2, CEP43, CD2, TEC, B2M, YES1, FGFR1OP2, KIT, HLA-DRB1, FYB1, FGF9, IL2, PI4K2B,
PIK3R3, PLCG1, FGFR3, KITLG, PDGFA, NCK1, CILK1, RASGRP2, PIK3CD, HLA-DRA, EGFR, FGFR4, NRG1, HLA-DRB4, GNAI3, FGF4, TRB, VAV1, CD244, KLB, CD274, VAV2, TUBA1B, PIK3R6, PIK3R5,
GNG5, BCR, CD5, GNG12, LY6E, PTPN6, IL2RA, MAPK3, FGF6, HLA-DPB1, KLRD1, HLA-DQB2, PTK2B, LAT, UBC, TRBV12-3, CD3D, IRS1, CD80, FGF7, LCP2, VTN, PAG1, GNAO1, FGF22,
PDCD1, FGF23, PDGFRB, TYROBP, VEGFA, SH2D2A, WASF1, CUX1, CNTRL, FGFR1, GNG11, PTK2, FGF3, ATXN2, PRKCG, SYK, GRB2, NOS3, ABI2, FYN, FGF16, HLA-DQA1, GAB2, SPHK1, TRAC,
HLA-DQB1, CD28, FGFR2, CD19, PTPRC, RHOA, SHC1, PPP3CB, AKT1, FRS2, PCGF2, LCK, FGF1, ZNF281, BRK1, WASF3, RGS1, GNGT1, CD48, KL, NFATC3, GNG3, GNG8, ZMYM2, NFATC2,
SLA, PRKCD, WASF2, NRG4, TIRAP, PTPN22, KDR, TXK, KLRK1, GNB1, FGF10, AXL, UNC119, IL2RB, PIK3AP1, TRBC1, GNG2, PIK3R1, GNAI1, PTPN11, PRKCQ, CD8B, GNB4, AKT3, EGF,
BTC, HSP90AA1, CD4, FGR, STAT5A, CYFIP2, PIK3CG, GNG4, TRIM24, FGF17, GNB5, GAB1, PTPN3, ABI1, CCR7, PIP5K1C, CDC37, PLCG2, TFRC, PIK3CA, CD38, IRS2, ERBB3, FCGR3A, GNB3,
CAMK2A, ERBB4, TRA, LRRFIP1, FGF2, GNAZ, NRG2, PIK3R2, FGF8, MAP4K1, ERBB2, HLA-DRB5
